# neurogenic region

Organism: Drosophila melanogaster
Source: Alliance of Genome Resources curated wild-type expression
Further genes annotated only to more specific terms: 418

Region that gives rise to the neuroblasts of the central nervous system (Bossing et al., 1996). An anterior region (procephalic neurogenic region) gives rise to the brain and a posterior, ventral region (ventral neuroectoderm) gives rise to the ventral nerve cord and gnathal ganglia (Bossing et al., 1996).

Genes expressed here (20):
- ac (achaete): (embryonic stage, RNA in situ) PMID:3607875; (embryonic stage, RNA in situ) PMID:8458326
- Delta (delta): (embryonic stage, immunohistochemistry) PMID:8330521
- dlg1 (discs large 1): (embryonic stage 11, RNA in situ) PMID:18501681; (embryonic stage 10, RNA in situ) PMID:18501681
- egr (eiger): (embryonic stage 10, RNA in situ) PMID:12894227; (embryonic stage 12, RNA in situ) PMID:12894227; 2 more
- en (engrailed): (embryonic stage 12, in situ reporter) PMID:2110923
- Eph (Eph receptor tyrosine kinase): (embryonic stage 10, RNA in situ) PMID:10356296
- eve (even skipped): (embryonic stage 17, protein expression) PMID:2877745; (embryonic stage 17, protein expression) PMID:2884106; 8 more
- ImpL2 (Ecdysone-inducible gene L2): (embryonic stage 8, RNA in situ) PMID:8306886
- jumu (jumeau): (early extended germ band stage, immunohistochemistry) PMID:10887088; (embryonic stage 7, immunohistochemistry) PMID:10887088; 4 more
- l(1)sc (lethal of scute): (embryonic stage, RNA in situ) PMID:3607875
- Nrk (Neurospecific receptor kinase): (embryonic stage 13, northern) PMID:9115253; (embryonic stage 15, northern) PMID:9115253; 8 more
- nub (nubbin): (embryonic stage, RNA in situ) PMID:1881906
- pdm2 (POU domain protein 2): (embryonic stage, RNA in situ) PMID:1881906
- pyr (pyramus): (embryonic stage 9, RNA in situ) PMID:19158183; (embryonic stage 10, RNA in situ) PMID:19158183; 3 more
- sc (scute): (embryonic stage, RNA in situ) PMID:3607875; (embryonic stage, RNA in situ) PMID:8458326
- skl (sickle): (embryonic stage 12, RNA in situ) PMID:11818064; (embryonic stage 11, RNA in situ) PMID:11818064
- sog (short gastrulation): (embryonic stage 5, in situ reporter) PMID:15128669
- ths (thisbe): (embryonic stage 7, RNA in situ) PMID:15075295; (embryonic stage 10, RNA in situ) PMID:19158183; 4 more
- Tollo (tollo): (embryonic stage 6, RNA in situ) PMID:12617819; (gastrula stage, RNA in situ) PMID:12617819; 8 more
- vnd (ventral nervous system defective): (embryonic stage 5, in situ reporter) PMID:12464180

Identifier: FBbt:00001057
Parent terms: is a developing embryonic structure; part of ectoderm
Child terms with annotated genes: procephalic neurogenic region (377); ventral neuroectoderm (105)
